# negative regulation of ERK1 and ERK2 cascade

Organism: Xenopus tropicalis
Source: Gene Ontology annotations
Aspect: biological process
Evidence codes: IBA biological aspect of ancestor; IEA electronic annotation; ISS sequence or structural similarity

Any process that stops, prevents, or reduces the frequency, rate or extent of signal transduction mediated by the ERK1 and ERK2 cascade.

Genes annotated directly (2):
- dusp4 (dual specificity phosphatase 4): acts upstream of or within, IEA
- flcn (folliculin): acts upstream of or within, ISS

Genes annotated directly: involved in, IBA (11):
- dusp6 (dual specificity phosphatase 6)
- dusp7 (dual specificity phosphatase 7)
- dusp9 (dual specificity phosphatase 9)
- ptpn1 (protein tyrosine phosphatase non-receptor type 1)
- ptpn2 (protein tyrosine phosphatase, non-receptor type 2)
- spred3 (sprouty related, EVH1 domain containing 3)
- spry1 (sprouty RTK signaling antagonist 1)
- spry2 (sprouty RTK signaling antagonist 2)
- spry3 (sprouty RTK signaling antagonist 3)
- spry4 (sprouty RTK signaling antagonist 4)
- tnip1 (TNFAIP3 interacting protein 1)

Identifier: GO:0070373
Synonyms: down regulation of ERK1 and ERK2 cascade; down-regulation of ERK1 and ERK2 cascade; downregulation of ERK1 and ERK2 cascade; negative regulation of ERK1 and ERK2 signaling pathway; negative regulation of ERK1 and ERK2 signalling pathway; negative regulation of ERK1/2 cascade
Parent terms: is a negative regulation of MAPK cascade; is a regulation of ERK1 and ERK2 cascade
Regulates: negatively regulates ERK1 and ERK2 cascade
